microRNA set: Col4a6
Species: Mus musculus
Database: miEAA, miRTarBase mature

microRNAs (2):
mmu-miR-29b-3p, mmu-miR-29a-3p
